Organism: Gallus gallus
Source: Gene Ontology annotations
Aspect: molecular function
Evidence codes: IBA biological aspect of ancestor; IEA electronic annotation

Genes annotated directly (5):
- PIK3R2 (phosphoinositide-3-kinase regulatory subunit 2): enables, IBA
- PIK3R5 (phosphoinositide-3-kinase regulatory subunit 5): enables, IEA; IBA
- PIK3R1 (phosphoinositide-3-kinase regulatory subunit 1): enables, IBA
- PIK3R3 (phosphoinositide-3-kinase regulatory subunit 3): enables, IBA
- PIK3R6 (phosphoinositide-3-kinase regulatory subunit 6): enables, IEA; IBA

GO term: 1-phosphatidylinositol-3-kinase regulator activity
Modulates the activity of the enzyme 1-phosphatidylinositol-3-kinase activity.
Identifier: GO:0046935
Synonyms: 1-phosphatidylinositol 3-kinase regulator activity
Parent terms: is a kinase regulator activity
